NKRF (NFKB repressing factor)
Homo sapiens, ChEA3 tissue library, breast

Content: genes co-expressed with the factor in samples of this tissue

Co-expressed genes (300):
UTP14A, ZBTB33, DNAJA1, TIMM8A, NOL10, SIRT1, PPAT, NUFIP1, XRN2, RNGTT, SUV39H2, NANP, ZNF280C, MMGT1, ERCC6L, EIF5, TCP1, CSTF2, CUL2, PHF6, KATNA1, ERI1, CEBPZ, PSMD10, HASPIN,
NUDCD1, EIF2S1, CSE1L, HSPD1, POLR1B, SPRTN, ETF1, FANCM, OCRL, FANCB, SLC25A5, CNOT6, SUPT16H, POLR3F, DNAAF2, ZUP1, PNO1, NCBP1, G3BP1, AHSA1, PARS2, RBM12, MCTS1, CDC23, WDCP,
ABCE1, TAF5, CCT4, TRMT5, TAF1B, GEMIN5, GTF3C4, SLC25A32, NUP153, TRMT10C, RINT1, LTV1, MBLAC2, EIF3E, VBP1, CKAP2, ATP11C, MSH6, HAUS6, ZMYM1, ZNF625-ZNF20, CENPI, TFAM, SERBP1, NIP7,
C4orf46, LRPPRC, SMIM13, OSBPL11, UTP15, TTK, PDSS1, SYNCRIP, PAK1IP1, AL022067.1, MAK16, RPL39, AIFM1, ZNF845, DEPDC1, NUP160, ZBTB9, DDX21, UBQLN1, CHAC2, CDC25A, VCPKMT, KTI12, MIS12, LMNB1,
CCNT1, NOC3L, VTA1, YWHAZ, NCAPG2, URB2, C1GALT1C1, GFM2, BLM, NUP205, DYNC1LI1, ALKBH1, DCAF13, NUP54, GAS2L3, RCC1, ABCF2, NOL11, PSMD12, RMI1, DDX20, KPNB1, HOMER1, SMIM15, FASTKD3,
NUCLEOLIN, SNX5, KIF4A, MASTL, RFK, AGPAT5, RPF2, MCMBP, HSPA14, CACYBP, DEPDC1B, RARS1, MCM6, ZNF184, MSH2, MRPL50, SMN2, STIL, NPM1, SLC9A6, TWNK, FIGNL1, METAP1, LRRC40, XPO5,
CPSF3, ZZZ3, TAF2, THOC2, TRMT10A, FAM199X, AURKA, DDX50, DHX9, KIF23, PLK4, STAM, MOSPD1, RLF, PRMT9, GLMN, BZW1P2, PPP4R2, WDHD1, PUS7, ARHGAP11A, ZFP1, CTPS1, CCT5, FUBP1,
CHUK, ALG6, CCT8, OTUD6B, WDR43, ATP2B1, HS2ST1, WDR47, ZFP69B, LARP4, BRMS1L, ENOX2, ABHD17B, SMU1, AUNIP, CDC25C, MED7, TPX2, ORC5, POLR1E, XRCC5, CDCA2, PALS1, DARS2, CANX,
UBE2A, THAP10, HSPA9, ARL5B, SOCS4, SLC25A13, RUMY2, SMARCA5, IPO7, TEX10, GCSHP5, TAF4B, GZF1, NUP58, CEP55, GTPBP4, TMEM38B, KLHL15, KAT14, HCCS, PRC1, CCNB1, RBM27, NUS1, CCDC138,
BORA, DLGAP5, ASB7, KIF20A, DBF4, ZBED8, USP1, PLAA, DDX18, XPO1, NAA35, SLC25A43, CDC7, ACTRT3, OTUD4, NIPA2, RMP64, HNRNPR, DEK, DSCC1, MTFR2, NDC1, HNRNPA1P16, BUB1, TAF9,
TARS1, PRMT5, KBTBD8, TOPBP1, TSR1, RAD18, BTF3L4P2, EIF4A1, THUMPD3, ASNSD1, NUSAP1, CHCHD4, YME1L1, EXO1, SNRNP40, STT3B, NOLC1, ALG2, RAD54B, RBMX2, UBA2, CCDC59, NAA15, RP11-73M18.2, DKC1,
RSL24D1, OBI1, C5orf34, MRM3, ZNF57, EED, ZNF286A, SKA3, HSPH1, COX10, HNRNPLL, NIF3L1, RRM2, TMX1, IARS1, NLN, BUB1B, CKS2, H2AZ1, SRP19, CCNJ, RIOK2, G2E3, MRPL19, TCFL5
